Organism: Mus musculus
Source: miEAA, GO Annotations indirect mature

microRNAs (1):
- mmu-miR-124-3p

microRNA set: cellular lipid catabolic process (GO:0044242)
